Disease: Metastatic Lung Carcinoma
Species: Homo sapiens
Database: DisGeNET, all sources
UMLS: C4727087
Class: Neoplastic Process

Score below 0.1, mostly text-mined (10):
- EGFR (epidermal growth factor receptor)
- F9 (coagulation factor IX)
- TAS2R38 (taste 2 receptor member 38)
- PTCH1 (patched 1)
- RET (ret proto-oncogene)
- NKX2-1 (NK2 homeobox 1)
- TPO (thyroid peroxidase)
- TTF1 (transcription termination factor 1)
- CCDC6 (coiled-coil domain containing 6)
- CD274 (CD274 molecule)
